Organism: Homo sapiens
Source: DisGeNET, all sources
Class: Disease or Syndrome

Score 0.3 or more (3):
- GALT (galactose-1-phosphate uridylyltransferase)
- GALE (UDP-galactose-4-epimerase)
- GALK1 (galactokinase 1)

Score below 0.1, mostly text-mined (29):
- LGALS1 (galectin 1)
- GAL (galanin and GMAP prepropeptide)
- AMH (anti-Mullerian hormone)
- GALM (galactose mutarotase)
- CASP3 (caspase 3)
- CETN1 (centrin 1)
- CYP51A1 (cytochrome P450 family 51 subfamily A member 1)
- DMD (dystrophin)
- G6PD (glucose-6-phosphate dehydrogenase)
- GP2 (glycoprotein 2)
- IGF1 (insulin like growth factor 1)
- IL11 (interleukin 11)
- LEP (leptin)
- LGALS7 (galectin 7)
- MAP1B (microtubule associated protein 1B)
- OTC (ornithine transcarbamylase)
- PAH (phenylalanine hydroxylase)
- SEPTIN4 (septin 4)
- BRD2 (bromodomain containing 2)
- S100A1 (S100 calcium binding protein A1)
- S100A8 (S100 calcium binding protein A8)
- S100B (S100 calcium binding protein B)
- SPARC (secreted protein acidic and cysteine rich)
- UGP2 (UDP-glucose pyrophosphorylase 2)
- UGT8 (UDP glycosyltransferase 8)
- BEST1 (bestrophin 1)
- SDF4 (stromal cell derived factor 4)
- LGALS7B (galectin 7B)
- RN7SL263P (RNA, 7SL, cytoplasmic 263, pseudogene)

Disease: Classical galactosemia
UMLS: C0268151
